Gene list: smurf1
Species: Homo sapiens
Database: Harmonizome dataset GeneRIF Biological Term Annotations
Description: SMAD specific E3 ubiquitin protein ligase 1. This gene encodes a ubiquitin ligase that is specific for receptor-regulated SMAD proteins in the bone morphogenetic protein (BMP) pathway. This protein plays a key roll in the regulation of cell motility, cell signalling, and cell polarity. Alternative splicing results in multiple transcript variants encoding different isoforms.[provided by RefSeq, Dec 2010] (NCBI Entrez Gene Database, 57154)
Set type: biological term
Association: gene-biological term associations from literature-supported statements describing functions of genes
Measurement: association by literature curation

Genes (28):
ARHGAP32, ARHGEF9, BTRC, CCM2, CDH1, COP1, FBXO32, FSTL3, IFNG, KLF2, MIR17, MIR497, MSTN, PDLIM7, PLEKHO1, PSMC5, RHOA, RPS6KB1, SMAD1, SMAD5, SMAD7, SMURF1, SMURF2, TRAF4, TRIB2,
USP9X, WFS1, XPO1
